# extracellular matrix structural constituent conferring tensile strength

Organism: Mus musculus
Source: Gene Ontology annotations
Aspect: molecular function
Evidence codes: IBA biological aspect of ancestor; IDA direct assay; IEA electronic annotation; ISO sequence orthology; RCA reviewed computational analysis

A constituent of the extracellular matrix that enables the matrix to resist longitudinal stress.

Genes annotated directly (37):
- Col25a1 (collagen, type XXV, alpha 1): enables, RCA (occurs in lung) PMID:22159717
- Col10a1 (collagen, type X, alpha 1): enables, IBA; RCA (occurs in lung; occurs in colon) PMID:22159717; RCA (occurs in islet of Langerhans) PMID:28071719
- Col5a2 (collagen, type V, alpha 2): enables, IBA; RCA (occurs in lung; occurs in colon) PMID:22159717; RCA (occurs in islet of Langerhans) PMID:28071719
- Col1a2 (collagen, type I, alpha 2): enables, IBA; RCA (occurs in lung; occurs in colon) PMID:22159717; RCA (occurs in islet of Langerhans) PMID:28071719
- Col22a1 (collagen, type XXII, alpha 1): enables, IBA; RCA (occurs in islet of Langerhans) PMID:28071719
- Col6a2 (collagen, type VI, alpha 2): enables, RCA (occurs in lung; occurs in colon) PMID:22159717; RCA (occurs in islet of Langerhans) PMID:28071719
- Col18a1 (collagen, type XVIII, alpha 1): enables, IBA; RCA (occurs in lung; occurs in colon) PMID:22159717; RCA (occurs in islet of Langerhans) PMID:28071719
- Col3a1 (collagen, type III, alpha 1): enables, IBA; RCA (occurs in lung) PMID:22159717; RCA (occurs in islet of Langerhans) PMID:28071719
- Col4a3 (collagen, type IV, alpha 3): enables, IBA; RCA (occurs in islet of Langerhans) PMID:28071719
- Col23a1 (collagen, type XXIII, alpha 1): enables, IBA; RCA (occurs in lung) PMID:22159717
- Col6a6 (collagen, type VI, alpha 6): enables, RCA (occurs in islet of Langerhans) PMID:28071719
- Col6a5 (collagen, type VI, alpha 5): enables, RCA (occurs in lung; occurs in colon) PMID:22159717; RCA (occurs in islet of Langerhans) PMID:28071719
- Col4a4 (collagen, type IV, alpha 4): enables, IBA; RCA (occurs in lung; occurs in colon) PMID:22159717; RCA (occurs in islet of Langerhans) PMID:28071719
- Col6a3 (collagen, type VI, alpha 3): enables, RCA (occurs in islet of Langerhans) PMID:28071719
- Col6a1 (collagen, type VI, alpha 1): enables, RCA (occurs in lung; occurs in colon) PMID:22159717; RCA (occurs in islet of Langerhans) PMID:28071719
- Col9a2 (collagen, type IX, alpha 2): enables, IBA; RCA (occurs in islet of Langerhans) PMID:28071719
- Col24a1 (collagen, type XXIV, alpha 1): enables, IBA; RCA (occurs in colon) PMID:22159717; RCA (occurs in islet of Langerhans) PMID:28071719
- Col2a1 (collagen, type II, alpha 1): enables, IBA; RCA (occurs in islet of Langerhans) PMID:28071719
- Col6a4 (collagen, type VI, alpha 4): enables, RCA (occurs in colon) PMID:22159717
- Col4a1 (collagen, type IV, alpha 1): enables, IBA; IEA; ISO; RCA (occurs in colon) PMID:22159717; 1 more
- Col1a1 (collagen, type I, alpha 1): enables, IBA; RCA (occurs in lung; occurs in colon) PMID:22159717; RCA (occurs in islet of Langerhans) PMID:28071719
- Col16a1 (collagen, type XVI, alpha 1): enables, IBA; RCA (occurs in lung; occurs in colon) PMID:22159717; RCA (occurs in islet of Langerhans) PMID:28071719
- Col13a1 (collagen, type XIII, alpha 1): enables, IBA; RCA (occurs in colon) PMID:22159717
- Col14a1 (collagen, type XIV, alpha 1): enables, RCA (occurs in lung; occurs in colon) PMID:22159717; RCA (occurs in islet of Langerhans) PMID:28071719
- Col27a1 (collagen, type XXVII, alpha 1): enables, IBA; RCA (occurs in lung; occurs in colon) PMID:22159717; RCA (occurs in islet of Langerhans) PMID:28071719
- Col12a1 (collagen, type XII, alpha 1): enables, RCA (occurs in lung) PMID:22159717; RCA (occurs in islet of Langerhans) PMID:28071719; RCA (occurs in colon) PMID:22159717
- Col11a2 (collagen, type XI, alpha 2): enables, IBA; RCA (occurs in islet of Langerhans) PMID:28071719
- Col5a1 (collagen, type V, alpha 1): enables, IBA; RCA (occurs in lung; occurs in colon) PMID:22159717; RCA (occurs in islet of Langerhans) PMID:28071719
- Col15a1 (collagen, type XV, alpha 1): enables, IBA; RCA (occurs in lung; occurs in colon) PMID:22159717; RCA (occurs in islet of Langerhans) PMID:28071719
- Col4a5 (collagen, type IV, alpha 5): enables, IBA; RCA (occurs in lung) PMID:22159717; RCA (occurs in islet of Langerhans) PMID:28071719
- Col28a1 (collagen, type XXVIII, alpha 1): enables, IBA; RCA (occurs in colon) PMID:22159717; RCA (occurs in islet of Langerhans) PMID:28071719; RCA (occurs in lung) PMID:22159717
- Col7a1 (collagen, type VII, alpha 1): enables, IBA; RCA (occurs in lung; occurs in colon) PMID:22159717; RCA (occurs in islet of Langerhans) PMID:28071719
- Col4a6 (collagen, type IV, alpha 6): enables, IBA; RCA (occurs in colon) PMID:22159717; RCA (occurs in islet of Langerhans) PMID:28071719
- Col9a3 (collagen, type IX, alpha 3): enables, IBA; RCA (occurs in colon) PMID:22159717
- Col8a1 (collagen, type VIII, alpha 1): enables, IBA; RCA (occurs in islet of Langerhans) PMID:28071719
- Col4a2 (collagen, type IV, alpha 2): enables, IBA; RCA (occurs in lung; occurs in colon) PMID:22159717; RCA (occurs in islet of Langerhans) PMID:28071719
- Col11a1 (collagen, type XI, alpha 1): enables, IBA; RCA (occurs in islet of Langerhans) PMID:28071719

Genes annotated directly: enables, IBA (5):
- Col17a1 (collagen, type XVII, alpha 1)
- Col19a1 (collagen, type XIX, alpha 1)
- Col8a2 (collagen, type VIII, alpha 2)
- Col9a1 (collagen, type IX, alpha 1)
- Scara3 (scavenger receptor class A, member 3)

Complexes and other annotated entities (1):
- Collagen type II trimer: enables, IDA PMID:22248926

Identifier: GO:0030020
Parent terms: is a extracellular matrix structural constituent
